Organism: Drosophila melanogaster
Source: FlyBase gene groups

Members (1):
- AQP (aquaporin)

Gene group: S-aquaporins (SAQP)
Identifier: FBgg0000642
Parent terms: subgroup of Water channel proteins (WCP)
